Organism: Mus musculus
Source: MSigDB 2026.2.Mm, GO biological process

Members (55):
Rc3h1, Nlrp3, Tyk2, Pf4, Otud5, Irf4, Rc3h2, Batf, Card9, Prkcq, Zc3h12a, Tgfb1, Brd4, Stat5a, Foxp3, Jak2, Zbtb7b, Nfkbiz, Clec7a, Arid5a, Cd69, Clec4n, Entpd7, Tbx21, Il23a,
Opa1, Il12b, Nlrp10, Brd2, Stat3, Traf3ip2, Rora, Nfkbid, Loxl3, Il27ra, Slamf6, Jak3, Rorc, Smad7, Mir326, Il2, Ep300, Ephb2, Ly9, Malt1, Il17ra, Mir301, Tnfsf18, Phb1, Lgals1,
Il4, Il6ra, Notch1, Il6, Ascl2

Gene list: GOBP_T_HELPER_17_TYPE_IMMUNE_RESPONSE
T-helper 17 type immune response
Exact source: GO:0072538
